myofilament
Bos taurus, Gene Ontology annotations

Any of the smallest contractile units of a myofibril (striated muscle fiber).

Identifier: GO:0036379
Synonyms: striated muscle filament
Parent terms: is a cellular anatomical structure; part of myofibril
Child terms with annotated genes: striated muscle myosin thick filament (1); striated muscle thin filament (13)
Aspect: cellular component
Evidence codes: IEA electronic annotation

Genes annotated directly (1):
- MYBPHL (myosin binding protein H like): located in, IEA

Further genes annotated to more specific terms (14):
TNNT2, TNNI1, TMOD4, TNNI3, TNNI2, TMOD1, TMOD2, TRIM32, TNNC1, ACTA2, TNNT1, ACTA1, TMOD3, TNNT3
